retinal cell apoptotic process
Rattus norvegicus, Gene Ontology annotations

Any apoptotic process in a retinal cell.

Identifier: GO:1990009
Parent terms: is a apoptotic process
Child terms with annotated genes: retinal rod cell apoptotic process (1)
Aspect: biological process
Evidence codes: IDA direct assay; IMP mutant phenotype; ISO sequence orthology; ISS sequence or structural similarity

Genes annotated directly (4):
- Pde6b (phosphodiesterase 6B): involved in, IMP PMID:31009522
- Igf1 (insulin-like growth factor 1): involved in, IDA PMID:10973501
- Zfp110 (zinc finger protein 110): acts upstream of or within, ISO
- Gdf6 (growth differentiation factor 6): involved in, ISS

Further genes annotated to more specific terms (1):
- Akt2 (AKT serine/threonine kinase 2)
